Bifidobacterium longum subsp. infantis: curated Gene Ontology annotations
Source: UniProt-GOA
Evidence codes: EXP inferred from experiment

beta-galactosidase activity (molecular function, GO:0004565)
- beta-galIII (Beta-galactosidase III): enables, EXP PMID:11526031
